# hsa-miR-378a-3p

Organism: Homo sapiens
Source: Harmonizome dataset MiRTarBase microRNA Targets
Set type: microRNA
Association: target gene-microRNA associations from low-throughput or high-throughput microRNA targeting studies
Measurement: association by data aggregation

Genes (121):
- ACAP2 (ArfGAP with coiled-coil, ankyrin repeat and PH domains 2)
- ACSL4 (acyl-CoA synthetase long chain family member 4)
- ACTB (actin beta)
- AGK (acylglycerol kinase)
- AGO1 (argonaute RISC component 1)
- ALDOB (aldolase, fructose-bisphosphate B)
- ASB16-AS1 (ASB16 antisense RNA 1)
- ATP5MK (ATP synthase membrane subunit k)
- B4GALNT3 (beta-1,4-N-acetyl-galactosaminyltransferase 3)
- BLOC1S3 (biogenesis of lysosomal organelles complex 1 subunit 3)
- BPTF (bromodomain PHD finger transcription factor)
- BRWD3 (bromodomain and WD repeat domain containing 3)
- BYSL (bystin like)
- C3orf38 (chromosome 3 open reading frame 38)
- CASC3 (CASC3 exon junction complex subunit)
- CCND2 (cyclin D2)
- CEP164 (centrosomal protein 164)
- CHAMP1 (chromosome alignment maintaining phosphoprotein 1)
- CHCHD4 (coiled-coil-helix-coiled-coil-helix domain containing 4)
- CMTM6 (CKLF like MARVEL transmembrane domain containing 6)
- CPNE1 (copine 1)
- CPSF7 (cleavage and polyadenylation specific factor 7)
- CPT2 (carnitine palmitoyltransferase 2)
- CSTF3 (cleavage stimulation factor subunit 3)
- CYB5R3 (cytochrome b5 reductase 3)
- DCLRE1B (DNA cross-link repair 1B)
- DCTN4 (dynactin subunit 4)
- DDX39A (DExD-box helicase 39A)
- DHX15 (DEAH-box helicase 15)
- DVL1 (dishevelled segment polarity protein 1)
- DYRK2 (dual specificity tyrosine phosphorylation regulated kinase 2)
- E2F5 (E2F transcription factor 5)
- ECH1 (enoyl-CoA hydratase 1)
- EDARADD (EDAR associated via death domain)
- EEF1B2 (eukaryotic translation elongation factor 1 beta 2)
- EIF4H (eukaryotic translation initiation factor 4H)
- ENO1 (enolase 1)
- ERRFI1 (ERBB receptor feedback inhibitor 1)
- FLNA (filamin A)
- FNDC3B (fibronectin type III domain containing 3B)
- FOXC1 (forkhead box C1)
- FOXRED2 (FAD dependent oxidoreductase domain containing 2)
- GALNT7 (polypeptide N-acetylgalactosaminyltransferase 7)
- GMEB2 (glucocorticoid modulatory element binding protein 2)
- GOLGA8B (golgin A8 family member B)
- GRB2 (growth factor receptor bound protein 2)
- H2BC5 (H2B clustered histone 5)
- H3C10 (H3 clustered histone 10)
- HIC2 (HIC ZBTB transcriptional repressor 2)
- HSP90AA1 (heat shock protein 90 alpha family class A member 1)
- HSPA1B (heat shock protein family A (Hsp70) member 1B)
- ID2 (inhibitor of DNA binding 2)
- IGF2BP1 (insulin like growth factor 2 mRNA binding protein 1)
- KDM5C (lysine demethylase 5C)
- KLF10 (KLF transcription factor 10)
- KLF14 (KLF transcription factor 14)
- KLHL15 (kelch like family member 15)
- KPNA6 (karyopherin subunit alpha 6)
- KREMEN1 (kringle containing transmembrane protein 1)
- LAMP1 (lysosome associated membrane protein 1)
- LDHA (lactate dehydrogenase A)
- MLF1 (myeloid leukemia factor 1)
- MLX (MAX dimerization protein MLX)
- MRPL37 (mitochondrial ribosomal protein L37)
- MSC (musculin)
- MXD4 (MAX dimerization protein 4)
- MYC (MYC proto-oncogene, bHLH transcription factor)
- NDE1 (nudE neurodevelopment protein 1)
- NDFIP1 (Nedd4 family interacting protein 1)
- NDFIP2 (Nedd4 family interacting protein 2)
- NLGN2 (neuroligin 2)
- NME4 (NME/NM23 nucleoside diphosphate kinase 4)
- NOLC1 (nucleolar and coiled-body phosphoprotein 1)
- NPNT (nephronectin)
- OCRL (OCRL inositol polyphosphate-5-phosphatase)
- OXSR1 (oxidative stress responsive kinase 1)
- PCCB (propionyl-CoA carboxylase subunit beta)
- PHACTR2 (phosphatase and actin regulator 2)
- PML (PML nuclear body scaffold)
- PNISR (PNN interacting serine and arginine rich protein)
- PSMA3 (proteasome 20S subunit alpha 3)
- PTBP1 (polypyrimidine tract binding protein 1)
- PTMA (prothymosin alpha)
- RABEP2 (rabaptin, RAB GTPase binding effector protein 2)
- RBAK (RB associated KRAB zinc finger)
- RELCH (RAB11 binding and LisH domain, coiled-coil and HEAT repeat containing)
- RNPS1 (RNA binding protein with serine rich domain 1)
- RPS7 (ribosomal protein S7)
- RTN3 (reticulon 3)
- SEC31A (SEC31 homolog A, COPII component)
- SIRAL2 (SIR2 antiphage like 2)
- SLC22A23 (solute carrier family 22 member 23)
- SLC25A2 (solute carrier family 25 member 2)
- SOD1 (superoxide dismutase 1)
- SREBF1 (sterol regulatory element binding transcription factor 1)
- STARD7 (StAR related lipid transfer domain containing 7)
- STXBP1 (syntaxin binding protein 1)
- STXBP3 (syntaxin binding protein 3)
- SUFU (SUFU negative regulator of hedgehog signaling)
- TCP1 (t-complex 1)
- TIGD1 (tigger transposable element derived 1)
- TOB2 (transducer of ERBB2, 2)
- TRA2B (transformer 2 beta homolog)
- TRAF1 (TNF receptor associated factor 1)
- TRAFD1 (TRAF-type zinc finger domain containing 1)
- TSEN2 (tRNA splicing endonuclease subunit 2)
- TTC28 (tetratricopeptide repeat domain 28)
- TUSC2 (tumor suppressor 2, mitochondrial calcium regulator)
- TXNIP (thioredoxin interacting protein)
- UBA52 (ubiquitin A-52 residue ribosomal protein fusion product 1)
- VEGFA (vascular endothelial growth factor A)
- VMA12 (vacuolar ATPase assembly factor VMA12)
- VPS13C (vacuolar protein sorting 13 homolog C)
- VPS37B (VPS37B subunit of ESCRT-I)
- WNK1 (WNK lysine deficient protein kinase 1)
- YWHAZ (tyrosine 3-monooxygenase/tryptophan 5-monooxygenase activation protein zeta)
- ZBTB14 (zinc finger and BTB domain containing 14)
- ZNF100 (zinc finger protein 100)
- ZNF239 (zinc finger protein 239)
- ZNF473 (zinc finger protein 473)
- ZNHIT3 (zinc finger HIT-type containing 3)

Link: http://mirtarbase.mbc.nctu.edu.tw/php/detail.php?mirtid=MIRT000670
